# RPE65-related dominant retinopathy

Organism: Homo sapiens
Source: GenCC gene-disease validity submissions

Genes (1):
- RPE65 (retinoid isomerohydrolase RPE65): strong (autosomal dominant, ClinGen) PMID:8474143 PMID:16116091; strong (autosomal dominant, PanelApp Australia) PMID:9501220 PMID:11786058

Identifier: MONDO:0100452
